Organism: Homo sapiens
Source: Harmonizome dataset InterPro Predicted Protein Domain Annotations
Set type: protein domain
Association: protein-protein domain associations by sequence similarity to domain signatures
Measurement: association by computational motif search

Genes (19):
- ALDH16A1 (aldehyde dehydrogenase 16 family member A1)
- ALDH18A1 (aldehyde dehydrogenase 18 family member A1)
- ALDH1A1 (aldehyde dehydrogenase 1 family member A1)
- ALDH1A2 (aldehyde dehydrogenase 1 family member A2)
- ALDH1A3 (aldehyde dehydrogenase 1 family member A3)
- ALDH1B1 (aldehyde dehydrogenase 1 family member B1)
- ALDH1L1 (aldehyde dehydrogenase 1 family member L1)
- ALDH1L2 (aldehyde dehydrogenase 1 family member L2)
- ALDH2 (aldehyde dehydrogenase 2 family member)
- ALDH3A1 (aldehyde dehydrogenase 3 family member A1)
- ALDH3A2 (aldehyde dehydrogenase 3 family member A2)
- ALDH3B1 (aldehyde dehydrogenase 3 family member B1)
- ALDH3B2 (aldehyde dehydrogenase 3 family member B2)
- ALDH4A1 (aldehyde dehydrogenase 4 family member A1)
- ALDH5A1 (aldehyde dehydrogenase 5 family member A1)
- ALDH6A1 (aldehyde dehydrogenase 6 family member A1)
- ALDH7A1 (aldehyde dehydrogenase 7 family member A1)
- ALDH8A1 (aldehyde dehydrogenase 8 family member A1)
- ALDH9A1 (aldehyde dehydrogenase 9 family member A1)

Gene list: Aldehyde dehydrogenase N-terminal domain
Link: https://www.ebi.ac.uk/interpro/entry/IPR016162
